# P02723 Adenine and hypoxanthine salvage pathway

Organism: Mus musculus
Source: miEAA, miRWalk Pathways mature

microRNAs (3):
mmu-miR-24-3p, mmu-miR-19b-3p, mmu-miR-301b-3p
